# ZNF467 (zinc finger protein 467)

Organism: Homo sapiens
Source: ChEA3 tissue library, skin
Content: genes co-expressed with the factor in samples of this tissue

Co-expressed genes (300):
PERM1, HSPB1, ZNF385A, PPP1R13L, TOLLIP, SH3GLB2, RNF187, SYNGR2, CEBPB, KLK11, TMEM79, ZBTB7B, MINK1, NOXA1, KLK8, JUP, DUOXA1, IRX4, SLC6A9, EPS8L2, ZBTB7A, EFNA3, ULK1, ESPN, TMEM184A,
CNOT12, TMEM259, KIFC2, MKNK2, MAPRE3, FOXN1, ASCL2, NHSL3, REEP4, TLE5, RARG, RAB40C, PNPLA2, SH3GL1, DNAJB2, RAPGEFL1, LAD1, FBRS, EPHB3, MIB2, RAB11B, RXRA, ARF5, BICDL2, LYPD3,
COXFA4L2, FBRSL1, ARHGEF4, USH1G, SEPTIN5, ZNF598, PKP1, LTBP4, SFN, PLEKHN1, YPEL3, ABLIM2, SEMA3F, TRIM29, ALS2CL, PLEKHH3, CES2, PTK6, SLC22A23, MBD6, DOCK6, WNT4, TREX2, PLD2, CEP170B,
AMN, PIM1, KRT78, FAM110A, C6orf132, PPDPF, SLC27A4, LDB1, PKP3, FOXK2, ANO9, AKAP17A, HEBP2, MARK4, ANO8, ESRP2, DLX3, CEBPD, LYNX1, SLC2A1, CTD-2195M18.2, TM7SF2, CDC42BPG, ADAM15, CTB-10G5.1,
RHOV, LGALS7, CTD-2017D15.1, EVPLL, PRKD2, ARPC5L, LMO4, CAMSAP3, GPC1, KLC3, TRIP10, MARK2, DUS1L, GRK2, MAP7D1, MOGS, SIRT3, CBX4, SPINT1, DVL1, MICALL1, PLEKHG5, FGF11, HPR, HR,
RP11-328J14.2, ACAP3, TRIM7, KCTD15, SACK1H, RAB24, LMNTD2, MAP2K7, H1-10, B4GALNT3, CCDC120, ULK3, PITPNM3, AVPI1, GNB2, EVPL, LRRC75B, CLTB, YBX3, SACK1G, RP11-766H1.1, WASH6P, LY6D, GSK3A, CD164L2,
ATF6B, BAIAP2, PWWP2B, TEAD3, IMPA2, USF2, ADGRG1, AC074141.1, NPEPL1, EFS, PCMTD1P7, HS3ST6, GRB7, ZNF750, WDTC1, AC007325.2, TRABD, SPSB3, NOTCH3, FURIN, MAPK13, SBSN, ZBTB22, STK11, PDLIM4,
NGEF, PRRG2, CAPN1, LLGL2, CDC34, CRYBG2, TMEM63B, PAK6, WNT3A, TNK2, FAM193B, OTUD5, TOM1L2, TACSTD2, RALGDS, NECTIN1, NIPAL4, CPTP, RP11-2C24.9, ATP6AP1, SULT2B1, ANKRD35, UBXN6, NKPD1, STIM1,
ARHGAP27, ABHD17A, CEBPA, REXO1, SCRIB, NR1D1, PRSS8, SYTL1, SDCBP2, VIPR1, WBP2, SBF1, PITPNA, SSH3, RPL28, EFNA1, MAP3K6, PIM3, RNPEPL1, DAB2IP, EPHX3, PPFIA3, DDR1, MST1P2, ZNF710,
WFDC5, PLXNB2, ELMO3, ZNF524, LMTK3, TPSP2, MED16, EPHB6, TRIM47, GIPC1, PLA2G4B, P2RY11, ITPRIP, ITPKC, CC2D1A, JAG2, PER1, DLGAP4, NOL3, CBARP, ATP6V0C, GDPD3, LIMK2, FHIP2B, RNH1,
CYB5R1, UBAP1, JMJD7-PLA2G4B, TUBA4A, NTF4, TEF, THEM5, ZNF865, ZNF282, OPLAH, KRT14, METRNL, KLK10, CA12, SACK1C, WNT10A, ZNF777, KRT80, ZMIZ2, MICALL2, NAPRT, BOK, DUOX1, DMKN, MPST,
ARL8A, NFE2L1, ARL4D, CRIP2, GRHL3, RBBP8NL, NOTCH1, OLFM2, AMZ1, MNMIP1, CTDNEP1, FZR1, CSTB, STARD10, ABHD14B, EVI5L, SLC44A2, SEPTIN8, CYP4F22, INAVA, IER2, BNIPL, ACADVL, BCL9L, RP11-1259L22.2
